platelet-type bleeding disorder 15
Rattus norvegicus, Alliance of Genome Resources disease annotations

A blood platelet disease characterized by autosomal dominant inheritance of macrothrombocytopenia with little or no bleeding tendency and normal in vitro platelet function that has material basis in heterozygous mutation in the ACTN1 gene on chromosome 14q.

Identifier: DOID:0111053
Synonyms: BDPLT15; Bleeding disorder platelet type macrothrombocytopenia; MACROTHROMBOCYTOPENIA, AUTOSOMAL DOMINANT, ACTN1-RELATED
Parent terms: is a autosomal dominant disease; is a thrombocytopenia; is a blood platelet disease; is a Inherited Blood Coagulation Disease; is a Hemorrhage
Evidence codes: IEA electronic annotation

Associated genes (1):
- Actn1 (actinin, alpha 1): implicated via orthology, IEA based on ACTN1 (Hsa)
